NADH dehydrogenase activity (GO:0003954)
Homo sapiens, miEAA, GO Annotations indirect mature

microRNAs (71):
- hsa-miR-2681-5p
- hsa-miR-662
- hsa-miR-320b
- hsa-miR-145-5p
- hsa-miR-320c
- hsa-miR-4524a-3p
- hsa-miR-1-3p
- hsa-miR-4303
- hsa-let-7b-5p
- hsa-miR-5001-3p
- hsa-miR-4251
- hsa-miR-5692a
- hsa-let-7f-5p
- hsa-miR-5692b
- hsa-miR-940
- hsa-miR-577
- hsa-miR-603
- hsa-miR-186-5p
- hsa-miR-4696
- hsa-miR-3161
- hsa-miR-8485
- hsa-miR-744-5p
- hsa-miR-4762-3p
- hsa-miR-329-3p
- hsa-miR-100-5p
- hsa-miR-4524b-3p
- hsa-miR-4329
- hsa-miR-1226-3p
- hsa-miR-455-3p
- hsa-miR-5195-3p
- hsa-miR-526b-5p
- hsa-let-7a-5p
- hsa-miR-760
- hsa-miR-3184-3p
- hsa-miR-376b-3p
- hsa-miR-4733-3p
- hsa-miR-362-3p
- hsa-miR-562
- hsa-let-7c-5p
- hsa-miR-17-5p
- hsa-miR-296-3p
- hsa-miR-488-5p
- hsa-miR-196a-5p
- hsa-miR-652-3p
- hsa-miR-877-5p
- hsa-miR-376a-3p
- hsa-miR-5588-3p
- hsa-miR-5692c
- hsa-miR-320a-3p
- hsa-miR-196b-5p
- hsa-miR-4727-5p
- hsa-miR-423-5p
- hsa-miR-26b-5p
- hsa-miR-602
- hsa-miR-125b-2-3p
- hsa-miR-199b-5p
- hsa-miR-8065
- hsa-miR-6738-3p
- hsa-miR-1825
- hsa-miR-16-5p
- hsa-miR-599
- hsa-miR-3180-5p
- hsa-miR-199a-5p
- hsa-miR-6761-5p
- hsa-miR-1264
- hsa-let-7e-5p
- hsa-miR-4699-3p
- hsa-miR-1180-3p
- hsa-miR-4433a-5p
- hsa-miR-3941
- hsa-miR-4705
